# autosomal dominant intellectual developmental disorder 78

Organism: Homo sapiens
Source: Alliance of Genome Resources disease annotations
Evidence codes: IAGP association of genotype and phenotype

An autosomal dominant intellectual developmental disorder that is characterized by neurodevelopmental abnormalities including intellectual disability, language and motor delays, autism spectrum disorder, and epilepsy or seizures and that has material basis in heterozygous mutation in the INTS6 gene on chromosome 13q14.

Associated genes (1):
- INTS6 (integrator complex subunit 6): implicated, IAGP

Identifier: DOID:0081467
Synonyms: INTELLECTUAL DEVELOPMENTAL DISORDER, AUTOSOMAL DOMINANT 78
Parent terms: is a autosomal dominant intellectual developmental disorder
